Organism: Sus scrofa
Source: Gene Ontology annotations
Aspect: biological process
Evidence codes: IEA electronic annotation

Genes annotated directly (1):
- FOXB1 (forkhead box B1): involved in, IEA

GO term: cell migration in diencephalon
The orderly movement of a cell that will reside in the diencephalon.
Identifier: GO:0061381
Parent terms: is a forebrain cell migration; part of diencephalon development
